Organism: Gallus gallus
Source: Gene Ontology annotations
Aspect: molecular function
Evidence codes: IBA biological aspect of ancestor; IEA electronic annotation; ISS sequence or structural similarity

Genes annotated directly (3):
- DDIT4 (DNA damage inducible transcript 4): enables, IBA; IEA
- PPP1R12A (protein phosphatase 1 regulatory subunit 12A): enables, ISS
- RIPOR2 (RHO family interacting cell polarization regulator 2): enables, ISS

Genes annotated directly: enables, IEA (17):
SIK1, NEK1, KSR1, TMCC3, PI4KB, TBC1D22B, TBC1D22A, RPTOR, HDAC7, CFTR, ESR1, KLHL22, FOXK1, RIPOR1, PRKCE, DAB2IP, KIF13B

GO term: 14-3-3 protein binding
Binding to a 14-3-3 protein. A 14-3-3 protein is any of a large family of approximately 30kDa acidic proteins which exist primarily as homo- and heterodimers within all eukaryotic cells, and have been implicated in the modulation of distinct biological processes by binding to specific phosphorylated sites on diverse target proteins, thereby forcing conformational changes or influencing interactions between their targets and other molecules. Each 14-3-3 protein sequence can be roughly divided into three sections: a divergent amino terminus, the conserved core region and a divergent carboxy-terminus. The conserved middle core region of the 14-3-3s encodes an amphipathic groove that forms the main functional domain, a cradle for interacting with client proteins.
Identifier: GO:0071889
Parent terms: is a protein binding
